Organism: Homo sapiens
Source: MSigDB 2026.2.Hs, GO biological process

Members (19):
ATP8A2, CALB1, DSCAM, FOXN4, HIPK1, HIPK2, LHX1, MEGF11, PROM1, PTF1A, PTPRM, RDH13, RS1, SDK1, SDK2, TFAP2A, TFAP2B, TOPORS, TSPAN12

Set: GOBP_RETINA_LAYER_FORMATION
retina layer formation
Exact source: GO:0010842
